Organism: Mus musculus
Source: miEAA, miRWalk GO mature

microRNAs (15):
mmu-miR-125b-5p mmu-miR-15a-5p mmu-miR-16-5p mmu-miR-181a-1-3p mmu-miR-181a-5p mmu-miR-195a-5p mmu-miR-210-3p mmu-miR-29b-3p mmu-miR-30e-5p mmu-miR-340-5p mmu-miR-34a-5p mmu-miR-34c-5p mmu-miR-449a-5p mmu-miR-497a-5p mmu-miR-503-5p

microRNA set: GO0043496 regulation of protein homodimerization activity
